Organism: Homo sapiens
Source: Enrichr library Virus-Host PPI P-HIPSTer 2020
Set type: human proteins that interact, or are predicted to interact, with a virus or viral protein
Resource: http://phipster.org/

Genes (188):
GMCL2, BCL6B, NACC2, KEAP1, UBD, YWHAH, YWHAZ, ZBTB1, BTBD17, KLHL36, IVNS1ABP, ZBTB21, HSPA5, ENC1, KBTBD12, KBTBD3, HDAC1, UBC, KBTBD6, ZBTB45, KLHL5, STAT1, KLHL1, SPOPL, KLHL10,
KLHL22, KLHL12, KCTD6, BACH2, TARS1, KLHL31, NACC1, ZBTB26, ZBTB7A, RHOBTB3, KLHL9, ZBTB18, ZBTB34, BCL6, ZBTB11, BTBD2, KLHL41, HSP90AB1, MKLN1, KLHL11, ELAVL1, SMAD3, FBXO42, ZBTB44, SUMO2,
BTBD18, HSP90AA1, KLHL38, KLHDC1, ZBTB37, FN1, ITGA4, YWHAG, BTBD8, APP, ZBTB20, ZBTB14, KLHDC4, KLHL23, B2M, KCTD8, BTBD1, KLHL15, KLHL30, VCAM1, SPOP, SKP1, ZBTB6, KLHL35, CCIN,
GAN, PKM, PATZ1, RCBTB2, ZBTB42, KLHL29, CTNNB1, RAD23B, PFAS, KLHL18, ABTB1, RHOBTB1, TAP2, KBTBD7, BTBD7, HCFC2, ZBTB43, KLHL21, SUMO1, KCNC1, BTBD3, ZBTB49, HCFC1, ZBTB17, ZBTB8B,
ZBTB7C, IBTK, ZBTB39, HIC2, VHL, KLHL33, KLHL24, KBTBD2, KLHL8, MYNN, KLHL25, YWHAQ, LGALS3BP, KLHL20, VHLL, SQSTM1, HSPA8, KLHDC2, ATM, KCNG2, ZBTB22, BACH1, ZBTB5, ZBTB47, KLHL3,
KLHL13, VARS1, ZBTB33, BRCA1, KLHL4, MSN, MEGF8, ZBTB35, ZBTB25, BAG3, GRB2, ZBTB3, KLHL27, KLHDC8A, SRC, YWHAE, STAT3, RABEPK, DTX3, KCTD4, EP300, KBTBD8, KLHL2, KBTBD13, KBTBD11,
ZBTB24, NEDD8, KLHL42, ZBTB16, BTBD6, ZBTB2, ZBTB40, KLHL6, CD8A, ZBTB46, KLHL17, LZTR1, KCTD21, KLHL34, SANBR, KLHL7, KLHL32, KLHDC10, KLHDC8B, SLX4, SRPK2, KLHL14, ZBTB9, ARHGEF4, KCTD14,
KLHL26, BTBD9, SFN, ZBTB41, YWHAB, ZBTB38, BTBD19, ZBTB48, RHOBTB2, EZR, HSPA4, KLHDC3, KLHL40

Set: Horsepox virus HSPV176 (kelch-like protein; Provisional)
